clathrin coat of trans-Golgi network vesicle
Mus musculus, Gene Ontology annotations

A clathrin coat found on a vesicle of the trans-Golgi network.

Identifier: GO:0030130
Synonyms: clathrin coat of TGN vesicle
Parent terms: is a clathrin vesicle coat; part of Golgi apparatus; part of trans-Golgi network transport vesicle membrane
Child terms with annotated genes: AP-1 adaptor complex (13)
Aspect: cellular component
Evidence codes: IBA biological aspect of ancestor; IEA electronic annotation; ISO sequence orthology

Genes annotated directly (4):
- Cltc (clathrin heavy chain): part of, IEA
- Cltb (clathrin light chain B): part of, IEA
- Clta (clathrin light chain A): part of, IEA
- Synrg (synergin, gamma): part of, IBA; ISO

Further genes annotated to more specific terms (13):
Aftph, Ap1b1, Ap1g1, Ap1g2, Ap1m1, Ap1m2, Ap1s1, Ap1s2, Ap1s3, Ap2b1, Clba1, Oca2, Slc18a3
